Compound: HDAC8-IN-1
Species: Homo sapiens
Database: Probes & Drugs

Targets (4):
- HDAC8 (histone deacetylase 8): biochemical pActivity 7.57; cellular pActivity 7.57
- HDAC1 (histone deacetylase 1): biochemical pActivity 5.52
- NCOR2 (nuclear receptor corepressor 2): biochemical pActivity 5.52
- HDAC3 (histone deacetylase 3): biochemical pActivity 5.52
